Organism: Homo sapiens
Source: miEAA, NPInter precursor

microRNAs (2):
hsa-mir-191, hsa-mir-196a-2

microRNA set: C16orf58
